GO term: regulation of neural precursor cell proliferation
Species: Bos taurus
Database: Gene Ontology annotations
Description: Any process that modulates the frequency, rate or extent of neural precursor cell proliferation.
Identifier: GO:2000177
Parent terms: is a regulation of cell population proliferation
Regulates: regulates neural precursor cell proliferation
Child terms with annotated genes: regulation of oligodendrocyte progenitor proliferation (3); regulation of neuroblast proliferation (8); regulation of cell proliferation in midbrain (1); negative regulation of neural precursor cell proliferation (5); positive regulation of neural precursor cell proliferation (14)
Aspect: biological process
Evidence codes: IEA electronic annotation; ISS sequence or structural similarity

Genes annotated directly (3):
- ID2 (inhibitor of DNA binding 2): acts upstream of negative effect, ISS
- SIX3 (SIX homeobox 3): involved in, IEA
- TRIM71 (tripartite motif containing 71): involved in, ISS

Further genes annotated to more specific terms (20):
APPL2, CNTF, CTNNB1, DCT, DISP3, FZD9, GDPD2, INSM1, KDM1A, LHX2, LRP2, LRRK2, NAP1L1, NR2E1, PROX1, PTN, RASSF10, SMARCD3, WNT5A, ZNF335
